# Neural Stem Cell Brain Mouse

Organism: Mus musculus
Source: Enrichr library CellMarker 2024
Set type: marker genes of a cell type
Resource: http://bio-bigdata.hrbmu.edu.cn/CellMarker/

Genes (13):
- Ndrg4 (N-myc downstream regulated gene 4)
- Fabp7 (fatty acid binding protein 7, brain)
- Ascl1 (achaete-scute family bHLH transcription factor 1)
- Ezh2 (enhancer of zeste 2 polycomb repressive complex 2 subunit)
- Thrsp (thyroid hormone responsive)
- Sox2 (SRY (sex determining region Y)-box 2)
- Sox9 (SRY (sex determining region Y)-box 9)
- Slc1a3 (solute carrier family 1 (glial high affinity glutamate transporter), member 3)
- Hopx (HOP homeobox)
- Gfap (glial fibrillary acidic protein)
- Snap25 (synaptosomal-associated protein 25)
- Prom1 (prominin 1)
- Jam3 (junction adhesion molecule 3)
